Disease: cholestasis, progressive familial intrahepatic, 9
Species: Homo sapiens
Database: GenCC gene-disease validity submissions
Identifier: MONDO:0030800

Genes (1):
- ZFYVE19 (zinc finger FYVE-type containing 19): strong (autosomal recessive, Labcorp Genetics (formerly Invitae)) PMID:32737136; strong (autosomal recessive, PanelApp Australia) PMID:32737136; definitive (autosomal recessive, G2P) PMID:32737136 PMID:33853651
